# negative regulation of striated muscle cell apoptotic process

Organism: Bos taurus
Source: Gene Ontology annotations
Aspect: biological process
Evidence codes: IBA biological aspect of ancestor; IEA electronic annotation

Any process that decreases the rate or extent of striated muscle cell apoptotic process, a form of programmed cell death induced by external or internal signals that trigger the activity of proteolytic caspases whose actions dismantle a striated muscle cell and result in its death.

Genes annotated directly (2):
- BAG3 (BAG cochaperone 3): involved in, IBA; IEA
- NOL3 (nucleolar protein 3): involved in, IEA

Further genes annotated to more specific terms (4):
- HAND2 (heart and neural crest derivatives expressed 2)
- GATA4 (GATA binding protein 4)
- PDPK1 (3-phosphoinositide dependent protein kinase 1)
- ADRB2 (adrenoceptor beta 2)

Identifier: GO:0010664
Synonyms: down regulation of striated muscle cell apoptosis; down-regulation of striated muscle cell apoptosis; downregulation of striated muscle cell apoptosis
Parent terms: is a negative regulation of muscle cell apoptotic process; is a regulation of striated muscle cell apoptotic process
Regulates: negatively regulates striated muscle cell apoptotic process
Child terms with annotated genes: negative regulation of cardiac muscle cell apoptotic process (5)
